Organism: Drosophila melanogaster
Source: FlyBase phenotype annotations (phenotypic class, or the anatomical structure affected)

Genes whose perturbation gives this phenotype (2):
- kst (karst): kst<unspecified> PMID:16537648
- Gp93 (Glycoprotein 93): Gp93<unspecified> PMID:20044986

Phenotype: embryonic/larval copper cell
Specialized cell of the larval midgut. It secretes acid and accumulates copper. It shows a distinct apical invagination, with an opening to the lumen. The invagination is flask shaped in the posteriormost copper cells with a narrow opening, while anteriormost copper cells are beaker shaped and their opening to the lumen is larger.
Identifier: FBbt:00001887
Synonyms: calycocyte; embryonic/larval cuprophilic cell; larval cuprophilic cell
Parent terms: is a copper cell; is a posterior endoderm derivative; is a larval midgut enterocyte; part of embryonic/larval middle midgut
